Organism: Homo sapiens
Source: Harmonizome dataset TISSUES Text-mining Tissue Protein Expression Evidence Scores
Set type: tissue
Association: protein-tissue associations from automated text-mining of biomedical literature
Measurement: association by text-mining

Genes (384):
CD5, IGH, CD38, IGHV5-51, CD19, TCL1A, CD40LG, CD40, CLLU1, TP53, BAX, CD52, BTK, CD79B, CD22, BCR, SYK, CD37, ROR1, XIAP, IL4, CXCL12, BCL2, ATR, ATM,
DLEU1, BCL2L1, ANXA5, IGKV1-39, FMOD, BCL2L11, IL2, TNFSF10, CDA, AKT1, IGHV3-21, DLEU2L, IGKV2-30, ZAP70, FCMR, MDM2, TNFSF13B, CD74, CD80, CD27, OGFOD1, GALNT11, CASP8, CASP3, SIGLEC10,
DCK, TLR9, IGHV4-39, PDE7A, BIRC5, MCL1, PDE4A, IGHV4-34, CDK9, IGHV3-9, PKHD1L1, LYN, IRF4, BMF, CDK7, CCDC50, DIABLO, PDE7B, CCND2, ICAM1, ADAM29, STAT3, CD70, OARD1, CD86,
CASP9, STAT1, CD200, LEF1, PDE3B, GALNT16, SLC29A2, PARP1, IFNA1, IGKV3-20, CD44, SERPINI2, CD4, ATG2B, RELB, ZFYVE19, CCR7, ITGAX, MS4A1, AICDA, RELA, ITGA4, CXCR5, SLC29A1, CCND3,
CCL4, CXCL13, FASLG, PTGR2, CCL19, IGKV1D-42, NOTCH2NLA, CD58, HDAC9, BLNK, NOTCH2, TLR7, CD180, CDKN1B, DOCK10, IBTK, PNP, PRKDC, TNF, TXN, FCRL3, SMG6, PDLIM7, THRAP3, BCL2A1,
CXCR4, MMP9, PMAIP1, ITGAL, MTMR6, HSP90AA1, TRIM8, IL2RA, HTRA2, B2M, CCL3, CR1, MCM6, CDC42EP3, MNDA, BIRC3, DOCK9, CDR1, TP53I3, FCER2, JUN, BAG1, CD6, PRAP1, USP32,
POT1, CHL1, PIM2, FCRL5, AKAP17A, IGHJ6, CCND1, H1-2, HLA-G, IL21, FCRL1, REL, MRO, BIRC2, ZBTB4, MAP3K20, PDE1B, CD55, MARCKSL1, VCAM1, FADD, CD79A, NCR2, BID, BBC3,
TNFRSF13C, CD83, CARS1, FAS, GADD45A, CDK2, OSBPL3, AFF3, PDE4B, RUBCN, ECH1, CCL21, ERI1, CD48, PPP2R5C, DYM, LPL, IL6, SEPTIN10, MTOR, CD2, PIM3, TLR10, NOTCH1, CD24,
GZMB, CD72, IGHV1-69, FAIM, CDK4, ACSM3, CD69, MYBL1, NCR3, PEX3, SERBP1, PDE4D, ATG14, CD59, AIFM1, VEGFA, ACP3, HLA-A, FCGR3A, CD276, TYRO3, FCRLA, TNFRSF17, STAT6, RIN3,
HBA1, TNFSF14, CR2, ZWINT, STYK1, HBA2, SMARCC2, TNFSF18, SBF1, TLR6, CILK1, PRKCB, XRCC6, HPX, HLA-C, SCGB1D1, MIR186, PLXNB1, LPO, FOXN3, CFH, MAT2A, ERN1, SESN1, FMNL1,
LCK, H2AX, TNFRSF10A, ULBP1, ITGAM, UVRAG, LTA, BTG4, OPTC, MIR21, ADARB1, NXF2, NXF2B, DOCK11, SELL, WNT3, SLC35B2, PRICKLE1, SDC1, CASP4, XBP1, PTPA, FN1, SLITRK1, FCGR2B,
PAX5, CDKN1A, FLT1, PDCL, SEMG1, CCL17, FGF2, FUT4, DHODH, FUCA2, HCLS1, CD34, EFNA4, KIR2DS4, PTPN22, SEMA4D, IL1A, TIGAR, CRBN, INPP5D, NT5E, FCRL4, MARCKS, PRDM1, PRELP,
DAPK3, FOS, MIR223, HLA-DRB1, CD47, TNFSF13, MIR212, MTA3, IL10, TP53BP2, PRIMA1, LAG3, EIF2AK3, CXCR3, ADA, MAPK14, NCAM1, GPRC5A, PDE8A, PTPN6, MICA, MAPKAPK2, ABCC11, JUND, IGLV7-43,
B3GAT1, DERL1, TLR1, ENTPD2, MRE11, KLRD1, KLRC2, PTPRC, KIR3DL1, MAP3K5, IFNGR1, FGR, ZEB2, KIR2DL1, CXCR1, KLRC1, CCR6, ERBB4, CXCR2, KLRK1, IL18, NELFCD, FKBP3, CDR2, PEX2,
BCAP31, TINF2, LY9, SUFU, ULBP3, ZFP36L1, RAET1E, IL18RAP, BLK, NOS2, CASP2, PRMT5, SGCE, SERPINB9, LSP1, DGUOK, ADAM28, HRK, BCAT2, AKAP12, RBL2, TIRAP, MYO1G, BIK, IGHV1-2,
TOP1, NFKB2, HLA-DQA2, ULBP2, AATF, DNAJA1, HLA-DQA1, PRF1, CD33

Gene list: chronic lymphocytic leukemia cell
Cell of a neoplastic disease of middle or old age, characterized by excessive numbers of circulating lymphocytes of normal, mature appearance, usually B-lymphocytes; presumably a neoplastic transformation of lymphoid stem cells. (BRENDA Tissue and Enzyme Source Ontology, BTO_0001546)
